# PMC9894241-pnas.2211429119.sd05.xlsx-G3 REST-Dataset S6 Differentially Expressed Genes In G1-G8 REST

Organism: Homo sapiens
Source: Enrichr library Rummagene transcription factors
Set type: gene sets mined from supplementary tables of open-access papers
Resource: https://rummagene.com/

Genes (1498):
GSTM1, BCL9, LSP1, ANKRD33B, ERVFRD-1, OLFML2A, PRRT4, SPOCK1, BSPRY, CHRNA6, PDGFD, PHLDA2, EFHC2, MAOB, TVP23B, CDCA7, PTGFRN, PDE2A, KLK1, LAMB2, TNFRSF4, C3AR1, TTLL9, CCND3, TSLP,
BLNK, CRMP1, SLC24A3, SPON2, FSTL3, KRT18, C1QTNF4, ADGRG5, OGG1, CYP1B1, CXXC5, TRPM6, IQSEC3, PDLIM1, CXCR1, WNT7B, PIR, CORO2B, METRNL, GCLM, TPCN1, HPGD, HOXB7, KIAA1217, SDK2,
DUSP15, FGFRL1, HLA-DRB5, ADM, EVPL, LRP3, NPW, CPNE8, FAM110B, ISG20, ZNF880, SRGAP3, MTUS1, HS3ST4, LGALS3BP, NLRP12, PAK6, TNFRSF19, CKB, LRRC3B, XYLT1, HPR, ELFN2, HOXB3, ZNF704,
PPP1R16B, CFAP47, ASIC1, ALDH4A1, LILRB2, PDGFC, SERPINF2, DLL1, GAPT, TVP23C-CDRT4, PPL, BAIAP3, CYSLTR2, ZNF729, ITGB8, BLVRA, GXYLT2, TSPAN2, CLNK, CD36, PIP4K2C, ELAVL4, VOPP1, IL33R, CDK15,
ATP2B3, COL14A1, MMRN1, TWSG1, REEP6, IGLL1, NT5DC3, ARL4C, LMO4, RHCE, PHACTR3, HOXA6, RBFOX3, SH3GLB2, CAV1, LRP1, NRP2, TNFSF13, PLEKHA6, STYXL2, PDLIM2, DDR1, GNAI1, P2RY13, RANBP17,
FER1L6, CAPRIN2, KDM5D, SPARC, RPL39L, DYSF, ADAMTS10, MYO15A, CDH2, CLCN5, CDH9, STAB1, LST1, SLC26A11, ZNF853, RAB11FIP5, KLHL30, NR5A1, STK32B, CD19, PLXNB2, PALM2AKAP2, CHD5, FLT4, TRIM72,
CCL18, PODXL2, HLA-DMB, F12, RSPH1, SHC1, PATJ, CNKSR2, BMPR1B, ZNF608, KCTD6, HAL, DSE, GATM, PANX2, VAMP5, M1AP, GNPDA1, TIMP4, CLEC4E, CD33, DAGLA, KBTBD7, HOXA1, CEACAM5,
PTX3, RHD, CLSTN2, CCDC89, TM7SF3, CRISP3, SEL1L3, IL17RB, EXOC6B, LPXN, SPINK4, VNN1, KLRG2, MPO, CEACAM1, OLR1, PRKCZ, CEACAM4, NPR3, RASSF7, PRSS21, ZNF722, GPR146, MAFB, FCGR3B,
ADCY2, HOXA7, BLVRB, HLA-DRA, ANK3, GAS2L3, CACNA2D3, SPEF2, SH2D3C, APCDD1, HSPB6, CD300LB, CFD, GPRC6A, EPCAM, PPFIBP2, ABO, EGFL7, MYCN, ZNF107, MAP1LC3B, LAT2, TARM1, CARMIL1, IL7,
PELI1, EPX, CRIP2, IQSEC2, ABCC3, GSDME, ERFE, SNAI1, CTNND1, TPO, KIAA1549, TP73, PRR33, HMCN1, MICAL2, ITGB5, ARL10, BEX2, NUDT11, FUT7, TNFRSF18, SCARA3, LRRN1, FAM20C, CEL,
SEMA7A, SHROOM1, GPR174, CAVIN2, HOXB8, CUEDC1, PARVG, SPSB1, MUC4, PLCH1, RASSF8, CD9, FAM124A, PRSS57, CTNNA2, STAB2, MYCT1, OLFML2B, TLCD2, NR6A1, FGF13, EGLN1, HPGDS, RBPMS2, SLC2A1,
KLF11, GPR152, PKLR, MED12L, ADGRB1, NIBAN2, KLHDC7B, CADPS, TPPP3, GREM1, RAB34, PLS1, PHYHD1, BTG2, IQCE, TTLL7, PCDH15, ADAM22, KDM4B, MAN1A1, GRK5, CDH1, NDN, RASGRP3, FOXO1,
HNRNPLL, RECK, LPAR1, IRX3, GLIS3, ARHGEF5, TBL1X, ESPN, GATA1, NDRG2, BTC, GABRE, RAB31, POU4F1, CROCC2, AGAP1, SPNS3, FAM241A, PARD3B, CATSPER1, PNMA6F, ZNF486, GLB1L, HES1, ZNF664,
KIRREL3, SHANK3, ARC, AFDN, L3MBTL4, MCAM, CCDC175, FOXL1, GJA4, THEM4, LILRA1, DYTN, SERPINB9, THBS4, ITGA2, ROBO3, AOC3, TKTL1, TSPAN7, ZNF91, SECTM1, ABCA7, GLT1D1, PTGES, ACSM1,
GABARAPL1, COBLL1, CDRT4, DDAH1, SLC7A10, RXFP1, PLEKHH3, ZNF532, NETO2, ZCCHC24, BEX3, TMEM229B, CRISPLD2, PSG6, DNM1, INTU, WDR49, SCML2, MDK, DTX3, CYYR1, PSG8, ABI3, VLDLR, SMAD7,
ALDOC, ZC2HC1A, HOXB6, SLC6A9, KIF26A, HOXA4, SPON1, TNFRSF21, MYL4, CCDC92, ADRB2, SH2D4A, LAMA3, TMEM119, NEFH, VSIR, DNAJC12, MTARC1, AOX1, PAWR, UBASH3B, NTNG2, SLC45A3, ABHD17C, RTL8A,
SARM1, OTULINL, MPL, CRACD, NEURL1B, SFXN3, HYAL2, HSH2D, LRRK2, SERPING1, ECHDC2, CAMK1, CARD19, C5AR2, AIM2, PKIA, LFNG, IL31RA, S100A8, MISP, NECTIN1, TRAF4, TMTC2, ZFPM1, LGSN,
IRX6, PLEKHA8P1, SLC2A7, PTPRG, DPEP1, PCOLCE2, FZD9, NCALD, CD34, SLC43A2, TRO, RAB6B, IKZF2, CLEC9A, TTN, DOC2B, LILRA4, KCNIP3, SHROOM4, SH2D4B, LDLRAD4, RXFP2, SLC44A1, TNN, APBA2,
OLFM4, PLBD2, GPR132, THBD, NRG4, PABPC4L, MS4A3, UACA, NGEF, TSPAN17, CTSW, HIF3A, GPR12, HDX, NR5A2, AKT3, STON2, OLIG2, PRDM16, MAP10, CDK14, TUBB1, PRKAR2B, COL17A1, PGLYRP1,
UGT2B4, STAR, TMEM163, HCAR1, HSPG2, OPHN1, DSG2, ANKRD22, BHLHE23, IRX5, SLC46A3, PCLO, MYRF, PTGDS, GYPA, SYNGR1, IRF6, INHBA, NACC2, NDST3, DNAH8, PLPP3, STXBP1, CRACDL, RASSF5,
CXCL12, SH3PXD2B, RCAN1, SMOX, LAMA5, LPO, PLP2, PYHIN1, BAMBI, SCGB3A1, SYTL4, TCEAL9, GALNT18, GFOD1, ANKS6, CD96, PURA, MGMT, NHS, HBD, NTN1, ZDHHC14, GPR160, CCL1, FCGR3A,
USP2, ADAMTS14, PCCA, GTF2IRD1, BPI, SERPINA1, MFAP4, DEPTOR, SLC5A10, PPBP, CLIP3, ANK1, HLA-DQB1, MEX3A, IFITM2, USP45, DPYSL3, AQP3, PHLDA1, FOLH1B, TMEM44, CTSG, WNT5B, ACKR3, LARGE2,
ILDR2, NAV3, ALPK3, B9D1, RMND5B, LPIN3, PLAT, FAM81A, ABTB3, TPSAB1, JAG1, TET1, CTXN1, GYPB, FGFR1, CLEC2L, USP44, ARID5A, CACNB4, DHRS3, UGT2B7, HS3ST3B1, ACSBG1, TVP23C, ATAD3C,
BCL3, LILRB1, ITGB3, BANK1, TNXB, SULF2, RARRES2, UNC13B, ABTB2, MYL9, HOXA11, ADRA2B, CIAO3, CFAP20DC, CYP4F3, TSPAN32, DDIT4, SIPA1L2, ACVR1, SLC18A1, SLC8A1, FZD3, SLC7A2, RASL10A, CMTM2,
RUNX1T1, PTH1R, APOC1, WNT10B, HLA-DOA, FHL2, GDF10, CEACAM6, RIN2, KIF1A, SH3RF3, SHE, SPP1, NRCAM, MAPK15, MGAT3, GTSF1, PRSS33, SMAD6, TGM2, ATAD3B, NAV1, ZNF506, NRIP3, DLGAP3,
UTY, NEBL, PIEZO2, ADGRG6, HYAL3, KCNC3, TPM1, RASD1, LDLRAD2, CD200, COLEC12, PSG9, CES1P1, IGSF1, DSC2, MAP1LC3B2, ENAH, EPHB3, SLCO5A1, BCL6B, IRX1, ZNF334, CDKN1C, MAP1A, CCND1,
TESMIN, FIGNL2, EDEM1, PXK, TBXA2R, S100A9, ZC3H12C, CCL3, INPP5J, ALS2CL, HLA-DRB4, CLEC2D, GNGT2, ORM2, LGALS1, FOXRED2, ARHGAP24, SAP30L, DCBLD1, CD109, FBLN2, PCDHGB2, PI15, VWF, STAP1,
PTH2R, NCS1, FBN2, GABARAPL3, ADAMTSL4, TM4SF1, ADAMTS7, JUP, PTPN14, CORO2A, ARAP3, EBF1, NLRC4, HDAC4, FKBP1B, ULBP1, ATP13A2, PLCD3, HIVEP3, BST1, P2RX6, DNAJC5B, EXOC3L2, KCNK12, COL27A1,
KCNJ2, TSPAN9, HMGN5, SLC28A3, F3, PPARGC1A, CDKN2A, MCF2L, PRXL2A, MEGF10, PSG3, LY6K, TSPAN15, TRIB3, NEDD4L, ITPKA, HTR7, GRIK5, SMAGP, PCNX2, ADGRG1, TNFRSF11A, COLEC11, MUC19, HLA-DRB1,
ST18, GSN, TRIM2, ESAM, TMIE, INA, AGMAT, PTPRM, NUDT10, RARG, PPP1R26, ITGAE, CDKN2B, F2RL3, NKX2-3, EPB41L3, CEACAM21, TRIM7, PTGER3, SACK1A, LRRC49, SPR, ST8SIA6, SLC40A1, GFI1B,
SYNJ2, CD248, NBEA, BCL2L10, SLITRK6, COL23A1, ABCA2, SIAE, ADAM32, TGFB1I1, SGSH, AIG1, LAPTM5, TRIM9, MPEG1, MSR1, FLNB, CRYBG3, CBX6, TIAM1, CAPN3, PDGFA, MITF, SGPP1, CIITA,
ITGB4, PRKCD, FAM171A1, TNXA, USP40, AK4, ZNF804A, CAPG, CHIT1, SLC4A3, KIRREL1, PNMA8B, ARHGAP5, SEMA4C, CXCR2, MAP3K15, C3, PF4, CAMK2D, CUBN, FUOM, LGALS3, AKAP6, SDSL, PAX5,
CTTN, GPA33, CEBPE, SSX2IP, ITGB2, MMP28, PNMA6E, ARHGAP21, NOXA1, SH3BP4, GPC4, OBSL1, HLA-DQA2, CD300A, AEBP1, MAP7, HLA-DQB2, RD3, MFAP3L, TMEM130, WT1, PPP1R9A, PRG3, PSG7, SYNE2,
CPED1, TUBB2A, CEACAM7, ARHGEF12, NRXN2, ULBP3, PI4K2A, AADAT, LGALS2, AFAP1L1, MORN4, AGRN, KCNJ3, CACNA1H, GDA, ANXA3, TDRKH, BCL2L11, PHLDB3, GFI1, VIM, CCL3L3, MICOS10-NBL1, TSKS, LILRA2,
ANKRD9, CDKN2D, PRRG1, PTPRN2, ARG1, BMP4, GCA, SPTB, LILRB5, NR4A2, NINJ1, KHK, EPN2, TUSC1, CD226, CSRP2, PCDH9, PEAR1, DACT1, SLC9A9, PAQR9, ABR, BMPR2, CDCP1, DEGS2,
ADCY7, DRC10, FAAH, FOLH1, ELOVL7, PNMA3, MTCL1, ANKEF1, SERPINB10, TRIM46, UGT2B10, SCHIP1, GGTA1, KALRN, PINLYP, CD300C, XK, DCHS1, IGLL5, SHTN1, RAB3C, RHBDF1, ARID5B, NEO1, EVC2,
DPYSL2, TBL1Y, MAPRE3, CYP2S1, KCNMA1, TBC1D8B, DIPK1B, MTSS1, HTRA3, OSBPL1A, ATP6V0A1, CHDH, ATP2B4, CX3CR1, VDR, ZCCHC2, CLEC4D, FGD6, LDLRAD3, SLC52A3, NFE2, MSLN, PLPPR3, CMTM4, TNFAIP2,
NKD1, KCTD7, NHSL2, JAZF1, MACROD2, DZIP1L, H2AJ, ADD2, NHERF2, TDRD9, ADPRHL1, TEAD1, AUTS2, CCDC3, SCN8A, PPARD, DLX2, CD59, CYP7B1, CYTH4, ST6GALNAC1, IGSF10, MMP2, RADIL, STRIP2,
PKP2, RCBTB1, LTBP1, ALOX12, ABCA5, CREB5, TFF3, MAP3K10, DLGAP2, PRTN3, P3H3, CDKL5, TRIM6, NFIA, RBM20, TPK1, NYNRIN, JHY, LPAR5, LTF, PLTP, WFDC1, ZFYVE9, GDF15, TGFBI,
SELE, ANGPT1, OLFM3, CD84, PLEKHA8, CLEC10A, SNX9, SBK3, ME1, CASZ1, IFFO2, ZNF366, CYP4F11, PLEKHF1, RMDN2, FGD5, EPHA3, MME, DEFA5, FN3K, HTR1F, UST, CAV2, DHRS11, PSG4,
PLCG1, SCN9A, LAMC1, MEIS1, CCDC188, CYP4F2, MNDA, FBXL13, SERPINE2, GUCY2D, CES1, RAB9B, CYP27A1, UGT2B11, CLEC12A, SCRN1, DDIT4L, RFX8, ADGRF1, RTL8B, EPB41L2, SLC67A1, NKX3-1, LCT, ZFP36L1,
SERPINB6, PNMA5, ID2, CERS1, LAMC3, NOD2, ADAMDEC1, BAALC, PMEPA1, ATAD3A, NCAM1, CCL3L1, LPAR4, ADGRA2, NEGR1, OSBPL3, IQCJ-SCHIP1, EMP2, MSI2, ZNF679, PHGDH, FAM178B, GPAT3, ACP6, SHANK1,
IRF8, PF4V1, PTMS, ACVRL1, BTBD19, ADAMTS2, CCDC8, ZG16B, CPVL, PRKD3, PTPRH, IL15, WWC2, SLC2A5, SELENOP, GIPR, CAMK2B, TGFA, TTC28, GALM, DTX1, GPR183, SCN1B, MAMLD1, ANKRD55,
FZD6, BHLHE41, FIBCD1, SIX5, PDCD1, HOPX, CEACAM3, PTX4, FNIP2, CTSE, ZNF827, HLA-DRB3, COL4A5, SEMA3D, SH3BP2, PXDN, ARHGAP31, HOXA2, LMNTD2, KIT, CTDSPL, HOXA10, SLC25A1, SKIDA1, DTNA,
RCOR2, APP, THNSL2, SCIMP, RASAL1, GYPE, MGAM2, TRIM71, TANC1, KCNH2, IL1RN, DYDC2, SELL, SLPI, DLL3, ALDH2, LOXL3, PDE4DIP, DRAM1, TNFSF10, SRC, ORAI1, MSC, SLC18A2, FRMD4A,
MFSD2B, KRT8, CPNE7, ENPP3, IL1R2, BASP1, CCDC102A, KRABD3, MATN2, RBM38, KCNE5, CELSR3, MYO5C, ASGR2, GBGT1, ITGA9, SIGLEC6, MFRP, HOXB4, ALDH1A1, RAC3, ANTXR1, TTC7B, TPSB2, CTSL,
MYO18B, PGM3, ARHGEF10L, NT5DC2, SHB, ATXN1, CCNA1, RASGRF1, IGF2BP3, CAPN11, THSD7A, ABCA1, CDH23, AGR2, NFIL3, SLC4A11, ARHGEF11, TRIM47, KIF17, HOXA9, ITGB7, TMEM121B, CAVIN1, PTGDR2, NBL1,
NAV2, DNTT, CD86, B3GNT7, GNB5, LILRA3, NPHP1, RFLNB, ANKRD35, NLRC3, IGIP, DST, OLIG1, TMEM25, LANCL3, ZNF711, KLHDC8A, BMP3, UMODL1, HP, MREG, FOXC1, GPM6B, ZBTB42, ANKH,
DLX4, CPXM1, HOXA5, CD72, TRAF3IP2, HBB, LILRA6, RETN, ENO2, PIMREG, KCNQ1, DPP10, ADRB1, CDH26, ARPP21, DNMT3B, SGCB, DMTN, CLEC11A, SLC8A3, PRICKLE1, KCNH8, MMP25, BUB1B-PAK6, UGT2B17,
ZNF536, AFF2, TM6SF1, SHD, ZNF208, PDZRN3, SLC12A7, PBX3, DNM3, GCNT1, ACSM3, TLE1, P2RY2, MS4A2, WIPF3, NRG1, HRH1, OR9A4, RGCC, HOXB5, KCNJ15, CERS4, ODAD2, MMP14, SCCPDH,
ITGA2B, SELPLG, NDFIP2, TRPV3, CDH4, ASS1, OCLN, ULBP2, FOLR2, GPR153, GPT2, SLC2A10, LCN2, NXF3, GUCY1A1, OSBP2, ICA1, LOXHD1, TMEM184A, SRL, GSTM5, AK5, TMEM8B, CHIC1, CORO6,
SKIL, PGPEP1L, PTCRA, IFITM3, PDE1A, DOCK6, TINAGL1, ALCAM, UGT2B15, SH3TC2, CEBPA, POGLUT2, VWCE, CCL28, SBK2, TMSB4X, PALM, ROBO1, DDX3Y, SSC5D, KCNH7, ELANE, CLU, PRR5L, TSPO2,
FGD2, ADCYAP1, ADCY4, PPP1R3G, MYCLP1, COL6A3, AOAH, TMOD1, CA13, RGS10, PGAM5, CD7, TLCD5, CYTL1, TMC4, UROC1, NIPA1, ADGRL3, PRODH, MEX3B, WDFY4, CLEC5A, PHKA1, PLCL1, GALNT14,
ATP1B1, CELSR1, PSG1, DBN1, KLF1, COL6A5, CACNA2D2, HLA-DQA1, PAIP2B, ORM1, BEX4, BIK, ZFP92, ELF4, RTL8C, TRIM8, FGFR3, SDS, PCSK4, GLIPR2, GSTM2, NECTIN4, MAGI3, AQP6, ZNF99,
RWDD2A, DISC1, CHN2, CD300E, PRR16, VEGFA, HPN, PLXNB1, SLC7A5, CSF3R, FCHO2, IGSF9B, ADRA2C, F13A1, GNAZ, FBP1, LYZ, MKRN3, SSPN, PTGIR, EXT1, SCD, NCOA7, TACSTD2, TRH,
PLXNB3, LPAR6, PLXDC2, DENND6B, CPEB2, CPT1C, SCUBE1, FGFR2, SPINK2, P2RY12, LAMP5, SERTM2, TIE1, CCN3, SGK1, EMILIN1, CA8, ADGRE1, RUNX3, MGAM, ABCA13, OR6C2, CYP46A1, SERPINE1, LHX6,
SLC48A1, SLCO4A1, HOXB9, DPPA4, PKIG, ANXA5, GALNT12, SPATC1L, KIF6, CD24, TRIP10, GPR35, BEND6, LPAR3, CALCRL, ALOX15, ADGRE2, ANO7, ARHGAP22, CYP4F12, AIRE, SEMA3C, SIMC1, FBXO21, IL5RA,
PCBP3, TPPP, PSD3, CD82, BEX1, PLXNC1, RAB44, SLC16A1, TUBB6, GPC6, KAZALD1, HOXB2, GP9, FCRLB, IL12RB2, PADI3, ADGRE5, UGT2B28, MAB21L4, SAMD11, SNX10, LTC4S, ARHGEF28, CTSV, NID1,
AGXT, H2AC25, RNF217, PTGR1, ZNF735, BIVM, NOTCH3, CD38, B4GAT1, MEIS2, FOLR3, AIF1L, KEL, OPRD1, RHOH, FHL1, SASH3, RNF112, FBLN5, ZEB1, TTLL10, MPP7, MYCL, ROBO4, HOXA3,
IFITM10, CA4, SEPTIN8, PRLR, EBI3, LOXL1, EEF1A2, HOMER2, HIVEP2, DOCK1, LAX1, EVC, BCAT1, ADARB1, AK4P3, UGGT2, KIF21A, RHAG, FNBP1L, MACC1, FAM167A, SHISAL2A, TMEM150B

Study: PMC9894241
